# Enhanced S-Cone Syndrome

Organism: Homo sapiens
Source: Harmonizome dataset DisGeNET Gene-Disease Associations
Set type: disease
Association: gene-disease associations curated from genetic association studies
Measurement: genetic association by data aggregation from genome-wide association and other genetic association studies

Genes (14):
- NR2E3 (nuclear receptor subfamily 2 group E member 3)
- OPN1LW (opsin 1, long wave sensitive)
- CRB1 (crumbs cell polarity complex component 1)
- RPE65 (retinoid isomerohydrolase RPE65)
- CACNA1F (calcium voltage-gated channel subunit alpha1 F)
- GUCA1A (guanylate cyclase activator 1A)
- NRL (neural retina leucine zipper)
- TAAR5 (trace amine associated receptor 5)
- PRPF8 (pre-mRNA processing factor 8)
- GRK1 (G protein-coupled receptor kinase 1)
- FRMD4B (FERM domain containing 4B)
- CNGA3 (cyclic nucleotide gated channel subunit alpha 3)
- GRK7 (G protein-coupled receptor kinase 7)
- NYX (nyctalopin)

Link: https://www.disgenet.org/browser/0/1/0/C1849394
